Organism: Homo sapiens
Source: DisGeNET, all sources
Class: Finding

Score 0.1 to 0.3 (8):
KIF1A, MPV17, NGF, NTRK1, SCN9A, CCT5, RETREG1, WNK1

Disease: Acral ulceration
UMLS: C4732740
